eukaryotic translation initiation factor 2 complex assembly
Aspergillus nidulans FGSC A4, Gene Ontology annotations

The aggregation, arrangement and bonding together of a set of components to form an eukaryotic translation initiation factor 2 complex.

Identifier: GO:1905143
Synonyms: eIF-2 assembly; eIF-2 formation; eIF2 assembly; eIF2 formation; eukaryotic translation initiation factor 2 complex formation
Parent terms: is a protein-containing complex assembly
Aspect: biological process
Evidence codes: IBA biological aspect of ancestor; ISS sequence or structural similarity

Genes annotated directly (1):
- cdc123 (cell proliferation protein CDC123): involved in, IBA; ISS
